Organism: Homo sapiens
Source: MSigDB 2026.2.Hs, GO biological process

Members (18):
ASTN1, ASTN2, CDK5R1, CNTN4, ICAM5, ITGAL, ITGB2, NCAM2, NINJ2, NLGN1, NLGN2, NLGN3, NLGN4X, NLGN4Y, NRXN1, NRXN2, NRXN3, RET

Gene list: GOBP_NEURON_CELL_CELL_ADHESION
neuron cell-cell adhesion
Exact source: GO:0007158
